Organism: Homo sapiens
Source: ChEA3 tissue library, skin
Content: genes co-expressed with the factor in samples of this tissue

Co-expressed genes (300):
TMEM105, CTD-2521M24.4, IL12RB1, IZUMO2, SCIMP, MEFV, SULT2A1, SLC26A8, TMEM266, CTC-281F24.3, PNLIPRP1, HAMP, ZNF713, C5AR2, TPTE2P2, MRPS17P1, TMEM145, TCF23, PDZD7, RP11-346I3.2, CEACAM22P, MTCO1P25, ATP1A4, CLNK, STMND1,
DACT3, NLRP12, FRRS1L, AP006285.1, AP006285.2, BNIP3P28, AC110926.4, SPIB, ABHD1, RP11-270M14.1, NPFFR1, RP11-586D19.1, FBXW10, CYP1A2, SAG, DIRAS2, KCNG4, HCAR1, FCAR, CDC20B, RP11-231P20.2, SLC19A3, ZNF835, ZNF556, CABP4,
DNAJC5B, AARD, LRMDA, ADGRD2, TMEM213, MYT1L, MORN3, HMGB1P8, CA5A, MRLN, F2RL3, RP11-307A17.2, TRIM73, IGHVII-20-3, ASB18, PSPN, RHBG, MOBP, CMB9-22P13.1, RP3-499B10.3, SLC13A5, WDR31, AC016712.1, ZNF674, TSLIG3C,
CATSPERG, ZIM3, AL354828.2, WDR97, RP11-58E21.1, KCTD19, RP11-77H9.1, ZBTB8B, CTRC, AC009967.3, RP11-624J6.2, NIM1K, ELOCP33, ZNF554, CFAP97D1, TTC16, RP11-124D2.7, RASGRP3, C2orf81, CDH17, RBM22P2, HMGB1P39, PDE4C, KIF6, IZUMO1,
FCRL2, AC111200.2, BEND2, SLC36A2, ZNF785, CRX, NCMAP, AGMAT, PTGES3L, CEACAM8, CHRNB4, GP2, PDCD6IPP2, KLB, SV2C, AC156455.2, ZNF157, CASP16P, RP11-809N15.3, ANKRD62, DAND5, LINC03042, LGSN, SPACA6, PRAM1,
MSANTD1, SLC11A1, C5AR1, BCL2L15, DHODH, RPS6P20, IYD, SMIM31, CTB-159G17.3, CYP3A43, AC074019.2, ZNF283, CATIP, ZNF382, YWHAQP5, KIR3DX1, AC073065.3, ST18, CCDC198, MDS2, RP11-44F14.1, PRR19, RP11-347C12.3, BRDT, MYCBPAP,
FFAR4, CFAP74, HRH4, POLN, SLC36A3, C2orf92, CTCFL, CTB-134H23.3, KRTAP9-6, VENTXP4, ZNF843, PRND, RP11-169L17.3, AL645728.1, TERB1, AC005086.2, SLC19A4P, CHRNA7, USHBP1, PABIR3, RP11-15G8.1, SRARP, FTLP6, VSIG1, PRSS40A,
FUT2BP, ABCC6, FAM9B, GTF2IRD2, FRMPD3, HAP1, TLCD3B, AL049794.1, WNT9B, PTCHD1, GEMIN6, CDH18, RPLP0P2, AL353898.1, PPP5D1P, LRRD1, AMD1P4, SLC28A2, IGHVII-30-43, AC105339.1, NMNAT1, RP11-1016B18.1, ACTG1P9, GSTT4, CD22,
HSCB, LILRB1, ZNF383, CYP2B6, FBXL18, LRRC74B, AC004953.1, RP11-333E13.4, MTND2P12, OR51E2, OLA1P2, TMEM130, RP11-52B19.10, RP11-551L14.4, HMGN2P46, NUGGC, PLEKHD1, SNX29P2, AGBL4, SVOP, ACBD7, SYT5, SPMIP5, ZNF793, PDE6B,
RP11-566K19.12, RP11-339B9.1, GFI1B, ZNF665, EXD1, FCN1, AGXT, HSPE1P10, CFAP92, OR13I1P, CTC-539A10.7, FER1L5, RP11-483G21.3, SIGLEC11, UBE2Q2P2, LRRC36, BTNL9, PRLHR, RP11-229P13.2, TBXA2R, ARL11, BNIP3P37, AP4S1, AL353662.1, VENTX,
RP11-583F2.1, MAST1, WFDC8, ST8SIA5, RP5-1000K24.2, RP1L1, KCNK3, CREG2, CLEC3A, RP11-111M22.2, ZNF169, IAPP, AC092933.4, SNTG1, FFAR2, PRR27, C8orf34, TBC1D27P, SWSAP1, ZNF620, ANXA13, FBXW12, SLC52A1, AL354828.1, RSPH10B2,
MRO, RP11-2I17.1, RASL10B, DFFB, A1BG, INGX, RP1-217P22.2, SPIRE2, RP5-1198O20.5, CCNB3P1, GRM6, RP11-310N16.1, PKD1L2, AC069542.1, CIBAR1P2, CD300LG, CYP17A1, NIBAN3, ZNF716, AL691477.1, MAS1, CDH7, ZBTB8A, SLC12A3, ZNF766

Transcription factor: ZNF396 (zinc finger protein 396)
